Transcription factor: ZBTB48 (zinc finger and BTB domain containing 48)
Species: Homo sapiens
Database: ChEA3 tissue library, urinary
Content: genes co-expressed with the factor in samples of this tissue

Co-expressed genes (300):
POLL, BRAT1, ZNF444, VARS2, SNRNP70, BRF1, PPP2R3B, ASPSCR1, SELENOO, INO80E, CRTC1, YJU2B, TBKBP1, TAF6L, SCNN1D, ATG4B, RFNG, FOXRED1, HEXD, PANK4, UNK, SEMA6C, QTRT1, TUBGCP2, CAPN10,
MAP2K7, MUTYH, FBRSL1, SUGP1, MVB12A, CNNM3, ZNF579, PCED1A, ZBTB17, ZNF580, DXO, PTOV1, TSEN54, FUZ, RHOT2, AKAP8L, IRF2BP1, GGA1, SPPL2B, TJAP1, ZNF517, FAAP20, C1orf159, WDR83, PICK1,
PPOX, XRCC3, ADAMTS13, TSC2, KLHL22, RANBP3, ZNF446, KAT2A, DMAP1, ZNF775, NRTN, SH2B1, PTDSS2, DHX30, CDAN1, CCHCR1, E4F1, SAMD11, EBF4, CDK10, WDR6, PPP1R12C, PRR14, NPHP4, CLASRP,
GPS1, UBALD1, TIMM44, ZFTRAF1, FBF1, SYMPK, TRMU, RBM10, FAAP100, KMT5C, PELP1, DVL2, RFX1, XAB2, RING1, SPRN, GLI4, DUS1L, PPIL2, RNASEH2C, MIB2, GIGYF1, LZTR1, WASH2P, CORT,
ZNF358, IRF3, ATXN7L2, KIF7, FAHD2A, WASHC1, ENKD1, CTB-50L17.10, EIF3G, HAPLN2, CEP131, SOX12, CNTROB, SRRT, MIIP, TRMT2A, MEF2B, RHBDD3, BTBD2, INO80B, MAN2C1, OTUD5, ACAP3, PRR22, HOXC4,
ANKS3, NELFA, NSUN5P2, SDR39U1, DCAF15, PIAS4, ADGRL1, CLDN15, BCS1L, RHPN1, TMEM161A, TMEM201, APBB1, MATCAP1, GTPBP6, TAB1, MTA1, ADAT3, MBD3, TELO2, HCN3, PIDD1, SLC22A17, TARS2, WBP1,
MORN1, DPH1, BRSK1, INTS11, MYL5, CROCC, GET4, CCDC106, CDK11B, ISYNA1, NISCH, NCAPH2, SARS2, CASP9, TUT1, OXER1, PAGR1, ULK3, PTMS, DPF1, CENPT, IFT27, POLRMT, FAM193B, MED24,
REEP2, FAM229A, SSBP4, ABHD17A, DOT1L, TMEM175, PPP6R2, EXD3, NME3, CTBP1, H1-10, NT5C, DDX56, PHF21B, MED25, ANO8, DMPK, HOXD11, ARHGAP39, TAF1C, TMEM94, ZNF784, IP6K1, SMARCD3, PNMA6A,
C1orf35, MLST8, ZNF787, UBE2J2, IFT140, DRG2, SGSM3, AC093838.4, OSGEP, MAP2K2, ZNF771, PACS2, FAM171A2, SHISA8, SHC2, MTG1, PIGQ, ERF, MKS1, TOP3B, SLC29A2, CLK2, COQ8A, STK25, TSNAXIP1,
TCEA2, ATG4D, PLA2G6, RABL6, DRD4, PCSK4, BAP1, PIN1, ARHGAP33, RADIL, MZF1, ZNF276, TBC1D10B, EMILIN3, TRIM28, APBB3, TTC31, DEDD2, REXO1, ZNF768, CPSF4, ENDOV, TMEM259, TIMM17B, BICRA,
CHTF18, MRPL38, RXRB, TRIM45, HOXD9, AXIN1, SPATA2L, ECSIT, MLLT1, DYRK1B, RBM14, TYK2, AL513523.1, AL513523.2, ZNF821, CBARP, DEAF1, WDR13, CBX8, KRABD3, SAXO5, UBXN11, B9D1, ZACN, ATRIP,
IZUMO4, USF2, HSD11B1L, NUBP2, B3GAT3, SPSB4, MED16, PDXP, FGF17, CABIN1, NOXA1, HES4, USP20, C2CD4C, FIZ1, COQ8B, CDK5RAP3, KIF22, WRAP73, ZNF692, PEX14, CSNK1G2, ALDH16A1, FAHD2CP, MAP3K10
